Compound: Isopropamide Iodide
Species: Homo sapiens
Database: DSigDB
Evidence: approved drug, PubChem bioassay activity

Targets (9):
- APOBEC3A (apolipoprotein B mRNA editing enzyme catalytic subunit 3A)
- CHRM4 (cholinergic receptor muscarinic 4)
- EIF4H (eukaryotic translation initiation factor 4H)
- CHRM1 (cholinergic receptor muscarinic 1)
- CTDSP1 (CTD small phosphatase 1): IC50 3.268 uM
- CHRM5 (cholinergic receptor muscarinic 5)
- ERAP1 (endoplasmic reticulum aminopeptidase 1)
- CHRM3 (cholinergic receptor muscarinic 3)
- TDP1 (tyrosyl-DNA phosphodiesterase 1): Potency 7.3078 uM; Potency 9.2 uM
